regulation of gene silencing by RNA (GO:0060966)
Drosophila melanogaster, FlyEnrichr library GO Biological Process GeneRIF Predicted zscore

Set type: genes predicted for the term from their co-expression with genes already linked to it

Genes (39):
Akt, S, wts, robo1, Prosap, Pak3, sd, hid, hep, Mkp3, E2f1, Deaf1, ena, fs(1)h, CycY, tara, Crtc, InR, Hipk, S6kII, Imp, kibra, Notum, vn, Vang,
Trf2, Tis11, aop, Snoo, sqd, S6k, Trl, kuz, how, Syx1A, Akap200, Myc, CkIIbeta, Pabp2
